# TG(14:1(9Z)/20:4(8Z,11Z,14Z,17Z)/22:5(4Z,7Z,10Z,13Z,16Z))

Organism: Homo sapiens
Source: Harmonizome dataset HMDB Metabolites of Enzymes
Set type: metabolite
Association: protein-metabolite associations by manual literature curation
Measurement: association by literature curation

Genes (34):
APOA1 APOA4 APOA5 APOB APOC3 APOE CD36 CEL CES1 CETP CPT1A CPT1B CPT2 DGAT1 DGAT2 LIPA LIPC LIPE LIPF LIPG LPL MGLL MOGAT1 MOGAT2 MOGAT3
MTTP P4HB PLB1 PNLIP PNLIPRP1 PNLIPRP2 PNPLA3 PNPLA4 SLC27A1

Link: http://www.hmdb.ca/metabolites/HMDB48314
